# abnormality of the wing of the ilium

Organism: Homo sapiens
Source: Harmonizome dataset HPO Gene-Disease Associations
Set type: phenotype
Association: gene-phenotype associations by mapping disease genes to disease phenotypes
Measurement: association by data aggregation

An anomaly of the ilium ala. This is the large expanded portion of the ilum which bounds the greater pelvis laterally. (Human Phenotype Ontology, HP_0011867)

Genes (33):
- ARSB (arylsulfatase B)
- B3GALT6 (beta-1,3-galactosyltransferase 6)
- CCBE1 (collagen and calcium binding EGF domains 1)
- COL2A1 (collagen type II alpha 1 chain)
- CREBBP (CREB binding lysine acetyltransferase)
- DDR2 (discoidin domain receptor tyrosine kinase 2)
- DYM (dymeclin)
- EIF2AK3 (eukaryotic translation initiation factor 2 alpha kinase 3)
- ERCC6 (ERCC excision repair 6, chromatin remodeling factor)
- ERCC8 (ERCC excision repair 8, CSA ubiquitin ligase complex subunit)
- EZH2 (enhancer of zeste 2 polycomb repressive complex 2 subunit)
- GALNS (galactosamine (N-acetyl)-6-sulfatase)
- GATA1 (GATA binding protein 1)
- GLB1 (galactosidase beta 1)
- GNPTAB (N-acetylglucosamine-1-phosphate transferase subunits alpha and beta)
- GNPTG (N-acetylglucosamine-1-phosphate transferase subunit gamma)
- GPC3 (glypican 3)
- HDAC6 (histone deacetylase 6)
- IDUA (alpha-L-iduronidase)
- IHH (Indian hedgehog signaling molecule)
- MATN3 (matrilin 3)
- MMP13 (matrix metallopeptidase 13)
- PCNT (pericentrin)
- RAB23 (RAB23, member RAS oncogene family)
- RPS6KA3 (ribosomal protein S6 kinase A3)
- RUNX2 (RUNX family transcription factor 2)
- SEC23A (SEC23 homolog A, COPII component)
- SMAD4 (SMAD family member 4)
- SOX9 (SRY-box transcription factor 9)
- TBX15 (T-box transcription factor 15)
- TRAPPC2 (trafficking protein particle complex subunit 2)
- WNT7A (Wnt family member 7A)
- ZBTB20 (zinc finger and BTB domain containing 20)

Link: http://compbio.charite.de/hpoweb/showterm?id=HP:0011867
